Organism: Mus musculus
Source: miEAA, miRTarBase mature

microRNAs (1):
- mmu-miR-1897-3p

microRNA set: Nomo1
